GO term: inner mitochondrial membrane protein complex
Species: Aspergillus nidulans FGSC A4
Database: Gene Ontology annotations
Description: Any protein complex that is part of the inner mitochondrial membrane.
Identifier: GO:0098800
Parent terms: is a membrane protein complex; is a mitochondrial protein-containing complex; part of mitochondrial inner membrane
Child terms with annotated genes: PAM complex, Tim23 associated import motor (5); TIM23 mitochondrial import inner membrane translocase complex (10); m-AAA complex (1); i-AAA complex (2); heterotetrameric polyprenyl diphosphate synthase complex (1); mitochondrial prohibitin complex (2); mitochondrial inner membrane peptidase complex (2); TIM22 mitochondrial import inner membrane insertion complex (3); MICOS complex (3); uniplex complex (1)
Aspect: cellular component
Evidence codes: IBA biological aspect of ancestor

Genes annotated directly (1):
- ANIA_08762 (mitochondrial pyruvate carrier family protein): part of, IBA

Further genes annotated to more specific terms (25):
- ANIA_01347 (MICOS complex subunit Mic12 family protein)
- ANIA_01892 (protein transporter TIM17)
- ANIA_03149 (putative mitochondrial inner membrane protease subunit Imp2)
- ANIA_04162 (TPR domain protein)
- ANIA_04557 (ATP-dependent metallopeptidase FtsH/Yme1/Tma family protein)
- ANIA_04633 (MGR2/ROMO1 family protein)
- ANIA_05588 (i-AAA protease YME1)
- ANIA_06073 (prohibitin subunit PHB2)
- ANIA_06348 (protein transporter TIM23)
- ANIA_06841 (putative mitochondrial inner membrane protease subunit 1)
- ANIA_08059 (translocation channel protein TIM22)
- ANIA_10250 (uncharacterized protein)
- ANIA_10340 (trans-hexaprenyltranstransferase)
- ANIA_10453 (Tim22-complex subunit TIM54)
- ANIA_11278 (MICOS complex subunit MIC10)
- grpE (mitochondrial nucleotide exchange factor MGE1)
- mic60
- pam16
- pam17
- pam18 (protein pam18)
- phb1 (prohibitin subunit PHB1)
- tim10
- tim21 (protein tim21)
- tim44 (protein translocase subunit TIM44)
- tim50
